Organism: Homo sapiens
Source: KEA3, PhosphoSitePlus 2021 library
Content: substrates from PhosphoSitePlus

Substrates (1):
ETS2

Kinase: CDK10 (cyclin dependent kinase 10)
